Organism: Homo sapiens
Source: Harmonizome dataset JASPAR Predicted Human Transcription Factor Targets 2025
Set type: transcription factor
Association: target gene-transcription factor associations predicted using known transcription factor binding site motifs
Measurement: association by computational motif search

Genes (2500):
SYCE3, H4C15, TCP10L, SERPINF2, H3C7, CSF2RA, SLC39A13-AS1, QTGAL, ZKSCAN3, EPX, EPS8L2, CYB5A, TICAM1, PAGE4, SASH3, PAX2, SDSL, H2BC4, PBX2, MOBP, RASGRF2, XAGE1A, RTP5, ANKRD37, PDE8B,
SMOX, NUDT10, VDAC2, SPINT4, PRSS58, EIF5AL1, TAF11L2, SGK3, HMGCL, ACOD1, SOFU1, AKR1C1, MUCL3, DNAJC24, DCDC1, RBAK-RBAKDN, SRFBP1, MIA3, LEMD3, OR1D5, DGAT2, SLC12A9, STING1, PCDHB16, ARPC4-TTLL3,
EVC, CDH24, CD300A, CD27, TMEM117, ALPP, GPR25, MOGAT2, IRAK3, DAG1, FCRL3, OR2W1, IL22RA2, MEST, ALG1L2, TMEM164, KRTAP5-7, UGP2, PAPOLG, OR1N1, XAGE2, CDC6, NR1H4, CD99, PKN1,
ZP4, ZCCHC7, DCLRE1B, PILRB, DBF4B, PTPRF, CYP3A7-CYP3A51P, PAPSS2, DOC2A, OR51G1, ATP6V0B, PLPPR2, POLR1H, PXMP4, SLC38A1, KCNMB3, CYB5R5, SALL4, CD163L1, OR52E8, ROPN1, BPIFA2, CDH15, SYP, PTP4A2,
ASS1, GAGE12B, CALB1, MTMR9, XRCC1, NR2E3, SPSB4, GLMN, TAF11L14, SLCO1B1, MYRFL, STARD6, STYXL2, SLC19A1, NANOS3, ZNF574, PYDC1, OR10X1, AGFG2, CACNG3, CAPNS2, SPRR1A, CNTNAP2, GKN1, SMR3B,
DTX3, ADCY2, GNAI3, CDC42EP5, ZNF761, WDR76, FLRT3, PTRH2, NCEH1, SPANXA2, ARGFX, MRPS21, OSBPL6, TINAGL1, IRGM, CMKLR1, S100PBP, DNMT3L, POTEB3, HAS3, TMEM80, IL36B, SULT1C4, WDR64, PJA1,
CUL9, UPK3B, NPS, KCNH8, NSD2, ERCC1, ANKRD66, ATP6AP2, TGFB1I1, RCSD1, LNX2, GBP6, OR52E5, REST, PIKFYVE, ZNF780A, ECRG4, GPRIN1, SERPINF1, GPRC5A, NDUFB2, DDX3Y, NUDCD1, FAM110A, ARHGAP42,
ZNF267, CDX1, WFIKKN2, PSORS1C1, EBLN2, VCL, NME1-NME2, GALNT8, OR12D3, POLR1D, ETFA, IL36RN, TANK, NHLRC1, FCRL1, FAM47E-STBD1, NUDT19, LACRT, DDX39B, HPR, PDE6B, DNPEP, PSMA4, CHST11, STK4,
WNT8B, CFAP73, TANGO6, OR2T34, NCAPG, GABRP, TMEM72, TRIM6-TRIM34, B3GNT5, CHGA, CXXC5, RPL10A, CIB3, RPP21, XCL1, MAGEC1, OR12D2, OR8U3, DCK, FOXA2, RBMS2, EPHA3, CTTNBP2, EIPR1, PARD3B,
DNAJB8, LRP10, APBA2, G6PC3, OR2D2, JAGN1, R3HCC1L, HSPD1, CMC4, ZNF865, GNAO1, GNAI1, CAVIN2, CD320, MCEMP1, EXOSC8, PRSS8, KRT7, IRF7, RBM34, PLEKHF2, TRAPPC9, AGAP3, UFSP2, MAGEA9,
MSI2, ST3GAL3, TCF7L2, TGDS, FAM81B, HOMER2, TEX13A, STIMATE, STIMATE-MUSTN1, USP32, TSTD1, ATP13A2, OR7D4, CLTRN, CRNN, LYPLA2, PCDHA6, HPCAL1, PIGU, LSMEM2, APOE, PABIR3, TFPI, TMEM31, FBXO43,
SIK2, OSCP1, SIRPG, FES, ASB4, PCARE, EFNA3, ZNF276, FMC1-LUC7L2, KRTAP10-11, COMMD4, FAM240A, MRAS, ADGRE1, ZC2HC1C, BPIFB4, FAM240B, KLK12, RFPL4A, ARRDC2, CYP17A1, COX8A, TAF11L13, PGAM4, EXO5,
CDC37L1, AK4, NTNG2, PTMS, CENPS-CORT, PET117, OR5F1, SLC25A37, MCM10, AKAP14, LYZL1, DDX59-AS1, TENT5D, CIMIP2A, TBC1D25, ARK2N, BEST2, RERG, DDX60L, DPEP2, PDXDC1, DRD2, SEM1, CCDC61, SINHCAF,
EPHX4, CSRP1, UNC93A, SPINK13, CWF19L2, TRIM49D2, MRFAP1L2, BBX, OR4F17, VGF, DYRK2, PLEKHH2, GALNT3, KRABD5, VAC14, VSIG8, COX7A2, LALBA, MDFIC2, ESPL1, GPR82, TEX36, KLHL27, TOPAZ1, HPDL,
DUOX1, TRHR, RIDA, IQCJ-SCHIP1, FASTKD1, GNPAT, FSAF1, RBCK1, SPACA5B, GRK2, NDUFV1, NF1, TUBAL3, RPS6KC1, MOGAT3, PDHX, ST3GAL5, CRELD2, LRRC66, SLC39A1, SPINK5, ARPC1B, SGPP2, CRYBG3, EGFL6,
OR4A16, RD3L, MYH16, PRDM11, KTN1, KANSL3, FER1L5, TBC1D26, GTF2A1, FBXW8, CIROZ, PALD1, AEN, WNT3, WNT9B, TACR1, STAMBPL1, RPL39L, TMEM74B, KIF7, PPP3CA, CTSC, RNF121, PSKH2, SLC23A3,
OR2T35, ACSL5, RGL4, RAB28, MAGEA8, CASP8, NT5E, TNN, OR8D2, OR10A4, EGFL7, KCNN3, CCDC190, GARIN6, ADGRF5, LRIG1, OR52E2, FOXD4L3, DHDDS, CLSTN1, PLCE1, SUSD3, GRIA1, ZNF202, VCX3B,
PNPLA6, PPT2, MAP2K6, BSND, NUDT5, NRSN1, G3BP2, ATP10D, LAG3, NPRL3, TCEAL6, CFAP97D2, NFKB1, EXOSC4, DCTN6, SOX6, HPSE, OR2A7, TRIM48, TAAR5, AMMECR1L, PCOLCE, SIRPD, ANLN, CBARP,
OR10H3, ASB17, CD160, CNTLN, PRMT9, DES, SPMIP9, TNIP1, HOOK2, MOB3B, MEX3C, MINDY1, PRUNE1, LRIF1, SERPINB7, TEX51, SNRPA, OR56A4, ZNF572, CTU1, C5AR2, ZFYVE9, RASSF3, NAA40, PWP1,
GBP5, TFDP3, COL27A1, JPH2, IL17B, GAGE12C, GAGE1, GAGE13, GAGE12H, GAGE12D, GAGE12E, GAGE12F, GAGE12G, GAGE2E, GAGE2A, OR5K1, RNF123, GPR148, DOCK3, CUL1, CLDN2, SLC61A1, PGAP3, OR5P2, CLEC18C,
PLA2G4B, CXCR1, SCHIP1, POLD3, CP, TCEANC2, MAP3K3, SLC25A15, CTRL, AMOTL2, ZG16, ASIC2, C1QTNF3, BCL2L2, CCL19, ANKRD7, NUCB1, ARL4A, FCN2, PXYLP1, TAF11L7, TAF11L6, TAF11L4, RIPPLY1, PMF1-BGLAP,
NAPSA, ZC2HC1A, CES2, CIAO2B, RPL3L, YIPF6, USP30, MTMR1, FDPS, FDFT1, KLF5, COMMD3-BMI1, SFXN3, INSC, GPD1, DNAJB12, CCDC30, AOX1, CAVIN4, NDNF, LRRC14B, SLC11A2, FSIP1, ARID1B, VTCN1,
ETS1, IFT57, ECM2, GOLGA4, NRP1, BRIX1, GALNT15, PARPBP, NUP37, CYP4Z1, SMIM10L2B, GTF3C3, GFRA1, SLC22A24, DNAJC6, CNTD1, COA3, SERPINB10, PPFIA3, EPS8, CYP2C18, EIF5, CAPN1, NPNT, OCM2,
DEDD2, RSPH9, SOAT2, GAB4, FCHSD1, TMEM178A, FRG2C, PGK1, CLEC4A, ABRA, NUP188, DOLK, TSPAN16, VTA1, EPAS1, TRIM26, POLR3C, RNF115, PLXNB1, DPEP2NB, KRTAP19-2, PRRT2, PPP1R1C, PRDM9, PODN,
IGSF22, IQUB, SLC5A11, REG3G, TIRAP, MLIP, OXSM, IVNS1ABP, LGMN, AREG, TRNP1, ATP5F1E, KRTAP11-1, CCDC47, FOLR3, XPNPEP2, GJD2, PRDX1, PLPP6, SIGLEC7, CCSER1, OR5I1, RUNDC3A, SYNE2, ZBTB3,
CTF1, PGM5, KRIT1, ANKIB1, PHF24, PCGF5, TRAF3IP3, WDR47, DCANP1, SELPLG, SDCBP2, ATP6V1B1, KIAA0040, OR10P1, ZNF700, C1QTNF4, SYNGAP1, RFX6, ASMT, APOC4, VNN1, SPNS2, OR6B2, CNKSR1, FGB,
RAET1E, SIGLEC8, ANKLE1, ZCCHC4, CFAP96, SEPSECS, B9D2, LCE1B, IL18, CNOT10, STON1-GTF2A1L, ST6GALNAC5, KCNK16, CCT7, CKAP2, ZNF679, SPRR2B, GGA3, KRTAP13-3, CHIT1, ORC3, SPATA2, MEA1, TMEM236, ZNF613,
PRKD2, MAGEB16, GNG14, FBXO40, SCN10A, ABCB11, MGST1, ARHGEF9, ARG2, ATP6V0A2, MSMB, OR10V1, PLS1, CCR2, SLC48A1, FMO3, XKR9, BUB1B-PAK6, MYLK3, PGRMC2, MPZL3, FANCG, TRPS1, VPS29, OR51L1,
EIF2S1, SLC4A9, KCNE1, CRPPA, KIR3DL3, TSSC4, HEATR6, RGMB, DAAM2, POLH, FGFRL1, OR10AC1, ARPP21, CALCRL, GPHA2, CGN, ATPAF2, ZNF660, LIX1L, RFPL4AL1, OR51I1, ZACN, OR14L1, APOBR, OR2C3,
CLDN12, SCGB1A1, DDB2, NAV2, PRB2, KRTAP21-1, SRCAP, GAGE10, TEKTL1, CACNB3, SOAT1, SRL, TNFRSF1B, VRTN, ABCD4, KRTAP20-1, SFT2D3, GNAI2, NUDT12, IL16, APOL1, ABCG5, DAZAP2, GREB1L, MBD3L2B,
ATP6V1G3, PPM1E, CAPN10, BZW1, ZSWIM4, TMOD4, NECTIN3, ATP6V0C, ARID2, CLPS, BECN2, TMEM181, IST1, NCF1, DNTT, ATCAY, UBE2Z, BRDT, ZNF304, KDM4C, HYPK, PLA2G4E, LPL, TAC4, MYO1G,
EDN3, LGALS9, ODF4, OR2M7, SLC6A11, RD3, ZNRD2, SPMIP5, SLC38A3, PRB3, LCE6A, PHGR1, OR10Z1, TTC12, GREM2, GAGE12J, SLC23A1, TP53AIP1, ZBTB46, CXCR5, SRC, SOX10, BANF2, FBXO3, KRTAP5-2,
GUCA2B, MTHFD1L, PCSK5, SCYGR3, FBXO27, ZNF30, LACTB, CHAMP1, ACOT2, PPEF2, RRP12, SCP2D1, MCMDC2, OTOG, SRRM3, PAPLN, MAGEA2B, DDX43, ZNF467, LY6G6C, PLGLB1, RPP30, NIPAL1, AQP8, ANKDD1A,
GLI3, GCNT3, KCTD2, BPY2C, TADA3, CAGE1, RIOK1, STEAP2, MAGEA12, CSAG1, TUSC3, DMTF1, LCE3C, DNAH14, ADHFE1, OMP, HSP90B1, TMCO5A, KRABD1, SCYGR6, RBL1, LRRC34, LRRIQ4, SH2D3C, KRTAP24-1,
QARS1, TC2N, LGALS13, GPSM2, TPD52L1, RASD2, SLN, PLEKHH3, OR2C1, SQOR, OR51B4, SNPH, MAGEF1, REP15, GOLT1A, PTCH2, MYH15, KRTAP20-2, AGA, MROH7, GAPDHS, DHX34, HNRNPH3, AS3MT, SSR4,
MRPL43, TSG101, HOOK3, EIF3E, CXCL13, PTGER3, NADSYN1, DHCR7, THAP6, MOCS2, KCNC1, CSAG2, CLCF1, GALNTL6, STARD3NL, CCT2, CCNE1, FBXO34, FOXI1, BFAR, PARN, SSB, CIMIP2B, RAB15, RPS4Y2,
CLK4, ZNF385D, SH3D19, KIRREL1, WHR1, CARD14, ITGBL1, IL33, ACOXL, HPS6, WDR53, HOXA3, CALHM4, COL19A1, CUL5, NDUFS7, STMN4, OR5H6, DLX4, TP63, MFAP1, MZB1, ENPEP, XAGE5, ABCA13,
NKX2-6, UBE2L5, PKNOX1, ALDH1A1, HSD3B2, NOLC1, CRB2, CLDN22, SSR1, TTLL3, KIF27, TMPRSS11B, ALG12, LZTS1, GTF2IRD2B, OR6C70, RNF133, UBL4B, SPDL1, SETD7, BRS3, PDE5A, PCDHGA10, LUZP4, NFIB,
OR2F1, KRT82, MLANA, TEKTIP1, TCEAL9, GP6, TXNRD2, PRAMEF33, CCNB1, SLC26A9, UBE2U, TENM3, CCNY, PTAFR, E2F4, GRK1, HCCS, SLC9A7, KRTAP19-5, FPGT-TNNI3K, GABRR3, CHTOP, VMP1, LCT, TFR2,
HS6ST3, NLRC5, ZNF701, LRRC18, PPP1R9A, GLYATL1B, PAIP1, CTAGE8, SERPINB3, SAMTOR, MASP2, PLK1, IL17RE, ZMYND11, TMEM35A, GXYLT2, NPAP1, FAM236A, OR56A1, CTRB1, ZFP42, MRPL3, ADTRP, PLEKHG4, PTGES2,
RTP1, ADGRA2, IL3RA, MNAT1, KIR3DL2, OR4L1, DOLPP1, SCIMP, DAAM1, PMS1, FXYD6-FXYD2, PNLIP, COL4A5, PABPC1L, TCP11L2, ADAD2, ADGRG5, SMIM29, PRB4, MYO1B, NQO2, OTOP3, STK38, PIANP, RARRES1,
NICOL1, SEMG2, EDRF1, PGA3, MMAA, OR51F1, OBSCN, MTMR11, OR51B2, PCDH15, SLC6A19, PRSS16, TRAPPC3L, UBC, TRAPPC13, SHLD3, CENPP, GTF2F2, GMDS, OPN1LW, LPA, MUC19, MOG, MICALL1, XPO5,
MAGEA3, OR56B2, NFKBIB, TVP23C-CDRT4, CEBPB, TPD52L3, NAPG, ATG9B, POLR1A, MARVELD1, DNAH7, GALC, IFT43, CPLANE1, BBS12, PLAAT1, ANKRD35, THEM5, CYP26C1, WDR82, MRPL19, AQP4, RPS4Y1, NPIPB13, MPG,
ZCRB1, GMEB1, HSD17B7, IMPG1, ANXA8L1, VPS72, STAM, GAPT, MALSU1, RTCB, PAPOLB, SOX4, SYS1, WTAP, RTL3, SDF2L1, KPRP, CARD11, RLIG1, ITGB6, JCHAIN, VAMP5, ASIC1, PLXNA2, ADAMTS12,
IKBKB, PCSK9, PDK3, TRMU, RASSF9, OR2AE1, SMIM30, GSK3B, MRLN, ERBB4, CORO1A, KRTAP4-2, VAPA, ZNF583, OR4K1, GARIN5A, MAL2, ZNF28, COL21A1, RPL21, MMP28, NFAT5, ZSCAN10, USP17L7, SEMA3F,
NKD2, SSX5, CMTM2, GK5, SPRING1, TFAP2D, LRRC7, KCNE4, TRIB3, OR2G2, TBCCD1, PHF8, PON2, NPEPL1, GCNT2, RTN4R, CD1B, ANO5, HMGCS2, RNF8, SLC6A2, CALCOCO1, ITM2C, KRTAP2-2, S1PR1,
CSNK2A2, FOXD4L1, ENTPD3, ZNF541, RDH13, GUCY2F, TMED5, METTL6, TOP1MT, LYPD2, CD22, HSPB8, MS4A2, CST11, NRBF2, PCDHB10, H2AC6, SERPINB1, ATP10A, HIF3A, ZEB1, GZMM, RASSF7, DUSP19, CCDC182,
ADH1C, SLC12A8, VCX, GUCA1ANB-GUCA1A, TMPRSS7, MAP2K5-DT, ATP6V0D2, SYNGR2, CAV1, SIPA1L1, RCAN1, PNLDC1, NANOS1, VSIG2, CLMP, CHRDL2, MAGEB17, RGPD6, FRMD4A, CLPP, DPEP3, COX4I1, PRCP, BCHE, MORN3,
FAM181A, RIPPLY3, SERPINA7, CDC123, HSDL1, SUCLG1, BCAT2, TOMM5, PPP1R42, CDH11, KIF4A, ZAN, GBA3, SCN2A, ZNF69, AKIRIN2, FOXB1, TMEM132E, SPIC, THAP3, SPATA17, NOSIP, DNAJB4, CDHR2, FCSK,
PHF3, RNF223, BNIPL, TSPAN4, KLHL6, LAPTM4B, ADAM32, TELO2, RAB41, IFNA5, ELF5, PATJ, TMIGD2, CNTF, ODAD3, ZNF169, VPS8, SH3GL3, GAD1, SCAPER, SLC13A1, MYLK2, USP5, STRIP2, ZSWIM1,
CHRFAM7A, ABHD12B, ZNF268, LEKR1, NOL6, DNAJC1, NRDE2, ADAMTS3, NOL7, APOH, TACC2, PDE4C, AGA-DT, TPRX2, ZNF175, ZNF527, TUBA8, TBX10, GPR52, ARHGAP27, GARS1, POMZP3, TAF4B, SSU72L1, CFLAR,
CD276, SFXN4, MTG2, SLC35F2, RAB39A, FCRLB, ZNF282, ADORA2B, CIC, CNPY1, KCNE5, GLYCTK, ARHGAP19, CCR7, CCDC74A, RBP7, IMPA2, ARL6IP4, NME7, BLZF1, FFAR2, DAPP1, MICB, TRPV2, ZNF439,
ADGRE5, ABCB8, GALNT18, SFXN5, DNHD1, PLEKHA5, PKD2L2, KIAA1143, MRPS22, FUT5, ATP5MF, ATP5MF-PTCD1, ABCG4, MED30, PLA2G1B, RELN, COX7B, BOLA1, H2AC21, KRTAP13-1, AMPD3, CNPY3, COL13A1, KIR2DL4, HS3ST4,
ZFHX2, GTF2I, HES7, RAB21, FBF1, OR6C2, ZNF273, TM4SF19, ZDHHC5, THTPA, CDC14C, SMPD1, ZNF80, CATSPER2, GPR18, LPP, OR10G3, BCL2L13, CCL3L3, CATSPER1, ITGB3, JDP2, GOLGA7B, CABP5, OR3A3,
SLC25A41, MTX2, MAPT, FAM234A, RANGRF, PYGO2, UGT1A5, FCGR1A, NUP133, ZFYVE27, IFI35, EEF1A2, ERICH6, PDPK1, RXFP1, LTF, GSTA2, SACK1E, ZNFX1, PAFAH2, CD300LB, SOS1, SLC46A1, TTBK1, ZFYVE1,
CYB5B, OR1J1, BNIP3L, ST8SIA2, SLC5A9, PDE1B, HCK, AGPAT1, RNF5, LACTBL1, SERINC3, DKC1, ITPA, OR14A16, MBD4, SNX10, CCL28, CDRT4, ATXN7L2, MAGEC3, DNAJC2, PNMA5, REL, SPMAP1, SMIM35,
HAT1, IGFALS, PFKM, CTNNA2, SLC30A3, FA2H, XYLB, SFRP5, NDUFC1, RAB4B, CTDNEP1, VPS52, RPS18, SNCAIP, CBY3, GP1BA, DDAH1, LRBA, CDK10, BBLN, GAB2, SANBR, RAD51D, DLC1, ZNF853,
CYB5R4, TAC3, CCZ1B, OR2M2, OR5B21, KLC3, HLA-A, NUP54, ASB14, ZNF692, KRTAP5-1, SLC22A11, SPATA1, UBXN7, TNS1-AS1, SLC6A18, FOXP3, PADI4, PRADC1, REG3A, B4GALNT2, TIMP4, CD44, VPS45, SIDT2,
LRRC39, SSX3, TTI1, RPRD1B, ZSCAN30, WFDC2, GML, OSGEPL1, KIN, ZNF483, OR1S2, HELLS, STK36, RNF25, DDX10, CCDC160, MESP2, CPSF4, PDCD6, EEF1AKMT1, CASP12, PCNX1, ATP7A, SERPINA2, MFAP5,
L3MBTL2, OR2T5, MRPL54, PTCH1, PORCN, FAM229A, FGA, MACROH2A1, PRAMEF2, FLACC1, AFF3, INAFM2, MED6, OR5W2, IKBKE, TMEM270, TLCD1, CXCR4, RASSF8, TMEM245, CASP2, BBOX1, CER1, UGT1A6, FIGLA,
EIF3C, AKT1, LINC02268, PIK3C2G, CERKL, NEUROD1, SLC9C2, GATB, AKAP12, HDAC3, PKIG, AIFM3, LIPM, STK16, GLB1L, POLR2F, ZNF74, MT1HL1, SPATA46, CUEDC1, NPPA, FDX2, KCNK15, FAM237A, ZNF23,
GABRD, MAMSTR, MEIG1, TGM5, KIAA0232, ANKRD6, CCN5, TRIM72, MAPK15, CD177, DDX60, PWP2, PLRG1, FERMT2, OR4S2, MOXD1, CRISP2, RCC1, TMEM138, CDHR5, RAD9B, RNF148, SLAMF8, THRSP, NTMT2,
HLA-DOA, TMEM235, CHP2, PALM, PCDHGA7, TECR, DARS1, OR5AL1, DENND3, OR2A4, ICAM1, OR8B3, RPS27A, TULP4, PRRT3, ABRACL, HMBS, TAF11L3, CAMK4, APOC1, SLC22A31, MAN2C1, MRPL1, ZNF212, OLIG2,
TRAT1, TUBGCP4, ZBTB42, DNAJB13, FAM120C, ABCA4, DDX11, FIP1L1, GRIK4, PLA2G2C, SCYGR4, CLEC19A, LINGO2, HNRNPCL4, PEX12, RASIP1, PAM16, TMED8, SAMD15, TEX13B, SEL1L, CHODL, SCN4A, PDZD2, CMC1,
SLC35G2, ITIH5, LYZL2, MT1H, HVCN1, SNX12, SCN7A, ZNF446, CCL25, UBN2, CA8, MRPL35, ALOXE3, LGALS7B, GTPBP10, HECA, LBHD2, RAET1G, RRM2, ARHGEF33, SLC39A10, SPDYC, NPEPPS, ZNF587, LY6G5B,
SYMPK, SDE2, RHD, POMK, LIPT2, KLK8, DNAJC10, COX4I2, FIRRM, ZNF727, MFSD11, METTL13, PTPN1, GDF3, DDX19A, BCL3, CIMIP1, HS3ST2, DEFB136, IL1B, CCDC63, CRYBG2, TCF7, SVOPL, SLC27A4,
OR6T1, BRSK1, SYCN, TMPRSS4, ITGA3, COASY, CD74, ELOF1, PHAF1, FBXO41, NKAPL, ERBB3, PLN, SYNPO2, SPATA19, UPF1, VSIG10L, OR12D1, ARID5A, RARS2, SCPPPQ1, PXK, CIMAP1C, WDR90, MC4R,
RPL17-C18orf32, ZBTB16, SLC25A17, LGALS14, APOC3, PAGE2, CLEC12B, ZFP90, CLHC1, PSG6, PSG8, MYB, CLEC17A, KCNAB2, NAT8, CENPVL3, CENPVL2, ARF3, IL6R, RARB, BICRA, EPHB1, LRRC52, ARHGAP11B, ARHGAP11A-SCG5,
TNS2, ZNF205, OLFML2A, RFXAP, CSP2, MGAM2, LMAN2, CMBL, TRIM42, TFAP2C, CALML3, CTPS1, TMEM14A, SLC22A9, EXO1, SHBG, PLA2G4F, DRP2, KLK10, MGST2, PTP4A3, CYP27B1, CRTC3, TAC1, ITIH1,
BBIP1, ATP2B3, OPRPN, SAGE1, SLC25A23, TDRD7, HEXIM2, SLC4A1, SESN3, CLPSL1, OR2A42, ARL13A, GATA6, PAEP, GAST, NOX5, HES3, DGKQ, MAPRE2, ZNF286A, MCOLN1, TAS2R1, IL12RB1, IL33R, IL18R1,
GPR26, UBA2, SLC9A4, PSMD8, PRSS22, MYO1H, HDX, OR13F1, APLP1, CCDC12, HDGF, C1R, GPC2, LCE3D, SLC13A2, OR4C13, ASAH2B, ESR1, ENTHD1, AMN1, LARGE2, CD300LD, TRPC5, RTL4, KDELR3,
SERPINI1, PDCD10, KRTAP26-1, PIGW, KRTAP1-4, PPDPF, JAKMIP1, U2AF1L4, PSENEN, S100A6, B3GNT7, NPAS1, TMSB10, VAV1, STIP1, SNRNP40, ZNF501, KCTD11, EI24, TMEM225B, MLEC, RBBP6, FAM170A, IL2RA, SLC22A14,
CCL14, MAP3K4, SLC12A2, ZNF160, RUNX1, MPHOSPH9, SUMF2, ERN1, CCR6, TLK2, SCNN1B, GLI2, BATF2, LRRC47, RHOBTB1, ABCB1, XCR1, EGFL8, PAICS, ELANE, PHYH, AP2M1, PADI1, NFKBIZ, SHFL,
DHTKD1, PID1, SLC9C1, ZNF441, TMEM260, ECH1, SBDS, OR1M1, ZNF34, MMP26, PRPSAP2, ACSM1, HS6ST2, MS4A5, DEFB124, TLE5, CFAP418, ARHGEF38, GINS4, STEAP4, HDAC7, PAGE5, BLVRA, SDHA, CCDC127,
KLRF1, GPR142, LCE1E, AAGAB, ADAMTSL3, KCTD13, GIPR, KCTD3, ZNF709, C5, CITED1, AGO1, ABTB3, RNASE8, TLE3, OPRM1, GDE1, ADIPOQ, TSSK4, PLEKHG7, NCKAP5L, FCRL4, DUS1L, ARMH1, TIMM9,
AQP2, OR52B2, OR4D11, ERLIN2, SLC22A13, WHRN, KRTAP6-2, APOL5, KCNJ1, REEP2, ITGA6, HMHB1, CDK15, HRCT1, NR1H3, SMIM47, DUS4L, RAP1A, PLEKHA3, TYRP1, SMARCA4, C2CD2L, NXF3, ACTN2, PADI2,
HINT3, RELB, CCNO, MS4A1, AVPR1B, HOXB7, UCP3, HCLS1, PTCHD4, PMFBP1, TEX53, XTBD1, OR9H1, FLRT2, MAP4K5, H2BN1, PKIA, KCNE3, TIGD4, DNMT3B, EFCAB5, FDXACB1, EFHD2, OR8K3, KLK1,
COG2, OR14J1, RRP1B, SUPV3L1, VPS11, IMMP2L, SOX14, PALS2, DMRT2, MTAP, KCNB2, RFPL1, FBXO9, SART1, PTGES3L-AARSD1, PTGES3L, RUNDC1, IQCN, NFXL1, RAB9B, LACTB2, TMEM156, HTRA2, PDGFC, WDFY4,
OR10C1, CCDC86, MARCHF4, CCL22, TXLNG, ARHGAP31, TAS2R42, BEST4, RPAP2, CSTF3, C5AR1, RPL30, LIN9, INF2, NNT, EMC2, RHOV, AMBP, FER1L6, OR10G2, CALML5, COPS2, ARHGAP24, ZNF770, HSPB3,
IGFL1, ARHGEF7, VWF, OR2B11, CUTA, RNF144B, SEMA4A, STPG2, RBPMS2, ATP6V1D, CA6, NSUN3, STPG4, RIBC1, GPR137C, MKS1, ISLR, ZC3H4, P3H3, KRT39, MRPL23, UCN3, SHISA4, APPBP2, OAZ2,
SLC25A45, PGBD1, FITM1, RNF11, SLC22A17, VGLL4, BDNF, ABCG2, ERBIN, REPIN1, FAM90A1, PRICKLE1, DMAC2, MED12, KIF20B, TNNI2, PXDNL, FNDC7, KCNK12, PSKH1, NPB, ZFP1, EXD2, POLR2H, SNRPN,
PSMF1, SRP68, RASSF10, SUMO2, SNX21, TNNC2, VCY1B, VIT, NAE1, DRAM1, CPLX2, ZDHHC15, RGS8, LNCOG, SPDYE14, SIRT1, P2RY4, GABRG2, NOP53, ERMP1, DIDO1, MUSK, UTRN, ALG10B, C4B,
LYPD4, C4A, PSMB7, GNG2, ZBTB21, RABIF, ACOT4, DYDC1, SPINK7, PCP4, SNRPD3, GUCD1, STX3, ATP6V0A4, RAB7B, SMIM22, SEPTIN12, DDX18, OR10G9, TLR3, ICAM2, KRTAP25-1, TTR, FGGY, DMBX1,
LRRC10B, CD1E, OR2B6, ADCY8, OR1D2, BRD9, TRIP13, CARMIL1, TMPRSS11D, MSH5, KCNF1, PROCA1, PAX5, EPN3, PNLIPRP1, PTPRQ, RUBCN, CSNK2A2IP, PEAK3, CD2, DYNC1I1, SLFN12L, SYNGR3, DSCAML1, SNRPE,
RNF151, SENP2, PFN2, UNC5C, SYNM, ZNF302, SCGB2B2, MTPAP, RAPGEF4, MFNG, LCE3B, HIGD1B, FAM111A, ACTR6, PBOV1, PPP1R12B, ITGAL, ITPRIP, THAP9, CPB1, ZNF737, RTKN2, POC1B, LONP1, WIPI2,
SAYSD1, DUSP28, RNF19A, GTF2H2C, ZNF780B, TMEM177, FTHL17, ROS1, KCNN4, COL24A1, DOK1, TESMIN, OR10R2, FOXO4, HPCA, SMIM26, CSE1L, ZNF699, SEMA3A, SYCE2, MS4A13, KIF5C, RNASE7, SHISA7, PPM1N,
TXNRD1, TKTL2, SESN2, PCDH10, RPRD1A, TRIML1, TTLL10, ESRP1, SCYL2, OR2T7, SCEL, ZBTB43, TTF2, ZNF287, LXN, CCDC88B, KRTAP1-3, C1QTNF2, CALM1, PLEKHO2, CDA, FHAD1, CREM, CUL2, FAAH2,
FBXL7, B3GNT2, GGT6, ZNF735, CPA6, PRLHR, NCOA4, OR5V1, NTF3, KANTR, MAGEA1, METTL25B, TFAP2B, NRGN, MRPL42, HNRNPM, OR2B8, GPR87, TMEM126A, TPPP2, OR51E2, OR51C1, VPS39, CD180, SEC14L4,
ETV7, RTL1, CROCC2, DAPK1, P2RX2, FRMPD1, OR7G3, SSR3, CD19, HEATR9, ZSCAN25, KLHDC7B, CT83, MFSD8, UBA1, IFNAR2, MAP4K3, FGF16, MLST8, POU1F1, GTF3C2, MDN1, PDE6C, HIP1R, LAMC2,
ZSCAN20, SCYGR2, ADGRG3, LMNTD1, HOXD9, TTC8, TAX1BP1, SPRYD7, CDK12, OR8J1, MRPS27, USP37, DDRGK1, CRABP2, POTEG, OGA, CFAP70, FAM156B, KCNV1, RECQL5, GDPD3, NARS2, PLCG1, BTN1A1, SV2A,
PRR16, GHRH, XRCC4, TMEM167A, PRXL2C, TNFSF12, SKAP1, TNMD, MICAL1, METTL23, RBMS3, IDH3G, CBLL2, THEMIS2, HAPLN3, TTC13, ARV1, EIF2B2, DDAH2, INTS6L, COMT, NFS1, ROMO1, PKNOX2, PLEKHM1,
PTCHD3, ZNF705D, TMC1, TNFSF13B, OLFM4, SLC60A1, PRR20G, CASC3, OR4D5, ZNF225, CPXCR1, BECN1, RHOC, CAPZA2, POLK, CD4, NLN, TLCD3B, DNAJC30, BUD23, SPACA7, HRNR, CPO, ZNF629, SULT1E1,
AMY1A, MAST2, KRTAP3-1, UNC13C, ACHE, WWP1, CA9, RPL38, CACNA2D4, CA3, FABP5, MDFIC, IL13RA2, FMNL3, CHRND, KRT86, ATP9A, SLC16A7, SDR39U1, FAAP100, C1QC, RAB10, AKAIN1, MRPL16, P2RY6,
SYCP2, DAGLA, UBE2I, CFAP44, SELENBP1, DBH, DDX20, FBXL15, TMEM106A, TRIM64C, FRMD6, DAZL, BCL11A, SLC28A1, GARIN2, HMGB1, POGLUT3, LY6G5C, ALPK3, CENPC, EGR4, LMAN1, MEF2D, JPT2, DPRX,
PPP1R36, RNF17, C1QTNF8, PRMT6, CYSRT1, DMRT3, NKRF, ATF3, MCHR2, LZTS3, NFYA, GSTA3, TIMMDC1, ZUP1, KRTAP4-1, DPYSL5, PABPN1, RPL13A, OR7G2, CNGA2, ATRNL1, OCM, PDZD7, ATP6V1G2, RABGGTA,
BDH1, ZNF488, MKRN2, USP44, SKA2, PRR11, BEX4, GLT6D1, SLC45A4, FYCO1, ZBTB48, ANKRD42-DT, SULT6B1, ESPNL, MMP1, STAC3, IGSF23, ATPAF1, LRRC37A3, OR4K3, PNPLA3, REXO2, PCDHAC1, SLCO2B1, CAMK2B,
DIO2, PFKFB2, AMPH, NMUR2, TRAPPC1, CNTROB, CD2BP2, STAC, PRSS2, PRAMEF1, CABYR, CYB561, RBMX, PHF20, DHRS3, MBD6, PSRC1, CRTAC1, LCE5A, ARMCX6, EVPL, TBX19, KLHL1, THOC2, ASAP2,
FXYD1, FOXO3, INPP4A, NRXN3, ATOH1, SMDT1, ALPK2, PITPNM2, TPTEP2-CSNK1E, PTPRU, SPINK2, LASP1NB, PPP2R2B, MAPRE1, NHERF4, RPS9, ATG7, OR4A5, CCDC62, MAGEB2, PGPEP1, VWA5B2, POLR2L, HOXD13, TUBB3,
FGF13, OR52B4, DCTN3, UNK, OR4K14, BTG2, OPTC, STPG1, NR2F2, OR52N5, TBC1D8B, CXCR2, SWI5, EPGN, ZNF138, COL4A6, MFSD1, IL11RA, FAM236C, MAGEB6B, INPP5J, SH3RF2, KIF4B, PGAP6, HOXA6,
SRPRB, IGFLR1, TSC1, TEX35, RALGAPB, RBL2, CMTR1, LIPH, SNX11, STEAP3, SRP72, PKHD1L1, OR5B2, TRIM21, PABIR2, KRTAP19-8, ELMO2, ALKBH5, FAM131A, H2AC11, LMBRD1, CEP83, STXBP5L, SHISAL1, RBM3

Gene list: TBX20
T-box 20. This gene encodes a T-box family member. The T-box family members share a common DNA binding domain, termed the T-box, and they are transcription factors involved in the regulation of developmental processes. This gene is essential for heart development. Mutations in this gene are associated with diverse cardiac pathologies, including defects in septation, valvulogenesis and cardiomyopathy. Alternatively spliced transcript variants encoding different isoforms have been found for this gene. [provided by RefSeq, Oct 2009] (NCBI Entrez Gene Database, 57057)
Link: https://ncbi.nlm.nih.gov/gene/57057
